Organism: Homo sapiens
Source: Harmonizome dataset DisGeNET Gene-Disease Associations
Set type: disease
Association: gene-disease associations curated from genetic association studies
Measurement: genetic association by data aggregation from genome-wide association and other genetic association studies

Genes (18):
RNASE13, SMAD3, FBN1, ACTA2, EGF, ELN, MMP9, TGFBR2, COL5A2, BGN, TNC, LOX, S100A12, LTBP3, MYH11, SPATC1L, AKT2, TGFB2

Set: Dissecting Aortic Aneurysm
Link: https://www.disgenet.org/browser/0/1/0/C0012736
